Set: LINC01809
Species: Homo sapiens
Database: Enrichr library lncHUB lncRNA Co-Expression
Set type: genes whose expression correlates most with the named gene across public RNA-seq samples
Resource: https://amp.pharm.mssm.edu/lnchub/

Genes (100):
- POU5F1B (POU class 5 homeobox 1B)
- WDR62 (WD repeat domain 62)
- TRIM71 (tripartite motif containing 71)
- ZNF296 (zinc finger protein 296)
- ZNF99 (zinc finger protein 99)
- ZNF723 (zinc finger protein 723)
- ZNF729 (zinc finger protein 729)
- RRP9 (ribosomal RNA processing 9, U3 small nucleolar RNA binding protein)
- MKRN1 (makorin ring finger protein 1)
- RAD54L (RAD54 like)
- ERVW-1 (endogenous retrovirus group W member 1, envelope)
- WDHD1 (WD repeat and HMG-box DNA binding protein 1)
- DDX4 (DEAD-box helicase 4)
- DDX39A (DExD-box helicase 39A)
- UTF1 (undifferentiated embryonic cell transcription factor 1)
- GADD45GIP1 (GADD45G interacting protein 1)
- MIIP (migration and invasion inhibitory protein)
- ZNF492 (zinc finger protein 492)
- THOC5 (THO complex subunit 5)
- ZNF578 (zinc finger protein 578)
- TRIM77 (tripartite motif containing 77)
- PRDM14 (PR/SET domain 14)
- C19orf85 (chromosome 19 open reading frame 85)
- LIM2 (lens intrinsic membrane protein 2)
- VRTN (vertebrae development associated)
- ZNF534 (zinc finger protein 534)
- CDC25A (cell division cycle 25A)
- NANOGP8 (Nanog homeobox retrogene P8)
- VENTX (VENT homeobox)
- P2RY11 (purinergic receptor P2Y11)
- POU5F1 (POU class 5 homeobox 1)
- MSGN1 (mesogenin 1)
- TRIM60 (tripartite motif containing 60)
- DPPA5 (developmental pluripotency associated 5)
- CLEC4F (C-type lectin domain family 4 member F)
- HYAL4 (hyaluronidase 4)
- ARID3B (AT-rich interaction domain 3B)
- SRM (spermidine synthase)
- ZNF716 (zinc finger protein 716)
- HELLS (helicase, lymphoid specific)
- NOC4L (nucleolar complex associated 4 homolog)
- TET1 (tet methylcytosine dioxygenase 1)
- TEAD4 (TEA domain transcription factor 4)
- RIMKLB (ribosomal modification protein rimK like family member B)
- PIM2 (Pim-2 proto-oncogene, serine/threonine kinase)
- SALL4 (spalt like transcription factor 4)
- IGF2BP1 (insulin like growth factor 2 mRNA binding protein 1)
- TRMT1 (tRNA methyltransferase 1)
- TBPL2 (TATA-box binding protein like 2)
- USP6 (ubiquitin specific peptidase 6)
- L1TD1 (LINE1 type transposase domain containing 1)
- GIP (gastric inhibitory polypeptide)
- TRIR (telomerase RNA component interacting RNase)
- TUBB8B (tubulin beta 8B)
- SPSB2 (splA/ryanodine receptor domain and SOCS box containing 2)
- TCL1B (TCL1 family AKT coactivator B)
- NLRP7 (NLR family pyrin domain containing 7)
- TRIML2 (tripartite motif family like 2)
- MYBL2 (MYB proto-oncogene like 2)
- OR2B6 (olfactory receptor family 2 subfamily B member 6)
- ALOX12 (arachidonate 12-lipoxygenase, 12S type)
- ALPL (alkaline phosphatase, biomineralization associated)
- ZAN (zonadhesin)
- ZNF625 (zinc finger protein 625)
- PRRX2 (paired related homeobox 2)
- SLC35G3 (solute carrier family 35 member G3)
- ZNF676 (zinc finger protein 676)
- DDX43 (DEAD-box helicase 43)
- TUBB8 (tubulin beta 8 class VIII)
- OR2B2 (olfactory receptor family 2 subfamily B member 2)
- NR6A1 (nuclear receptor subfamily 6 group A member 1)
- NANOG (Nanog homeobox)
- ATAD3B (ATPase family AAA domain containing 3B)
- PRR22 (proline rich 22)
- HDGFL1 (HDGF like 1)
- DPPA4 (developmental pluripotency associated 4)
- MSTO1 (misato mitochondrial distribution and morphology regulator 1)
- PHLDA3 (pleckstrin homology like domain family A member 3)
- PELP1 (proline, glutamate and leucine rich protein 1)
- SLIRP (SRA stem-loop interacting RNA binding protein)
- FRAT2 (FRAT regulator of Wnt signaling pathway 2)
- DND1 (DND microRNA-mediated repression inhibitor 1)
- ZFP42 (ZFP42 zinc finger protein)
- LIN28B (lin-28 RNA binding posttranscriptional regulator B)
- NANOS3 (nanos C2HC-type zinc finger 3)
- ZYG11A (zyg-11 family member A, cell cycle regulator)
- AEN (apoptosis enhancing nuclease)
- LIN28A (lin-28 RNA binding posttranscriptional regulator A)
- BEND3 (BEN domain containing 3)
- PHC1 (polyhomeotic homolog 1)
- WDR55 (WD repeat domain 55)
- OR1Q1 (olfactory receptor family 1 subfamily Q member 1)
- ZNF490 (zinc finger protein 490)
- OOEP (oocyte expressed protein)
- PPM1N (protein phosphatase, Mg2+/Mn2+ dependent 1N (putative))
- RNF17 (ring finger protein 17)
- PIF1 (PIF1 5'-to-3' DNA helicase)
- ZAR1 (zygote arrest 1)
- RBMXL2 (RBMX like 2)
- KHDC3L (KH domain containing 3 like, subcortical maternal complex member)
